GO term: gamma-tubulin ring complex
Species: Drosophila melanogaster
Database: Gene Ontology annotations
Description: A complex of gamma tubulin and associated proteins thought to be formed by multimerization of gamma-tubulin small complexes. An example of this structure is found in Schizosaccharomyces pombe.
Identifier: GO:0000931
Synonyms: gamma-TuRC
Parent terms: is a gamma-tubulin complex
Aspect: cellular component
Evidence codes: IBA biological aspect of ancestor; IDA direct assay; IEA electronic annotation; IPI physical interaction; ISS sequence or structural similarity; NAS non-traceable author statement

Genes annotated directly (10):
- Grip128 (Grip128): part of, IPI with gammaTub23C PMID:11134079; NAS PMID:18003974; IDA PMID:31933481; ISS PMID:11134079
- Grip75 (Grip75): part of, NAS PMID:10562286; NAS PMID:18003974; IDA PMID:31933481
- Grip91 (Gamma-tubulin ring protein 91): part of, NAS PMID:18003974; IDA PMID:31933481
- Mzt1 (Mitotic spindle organizing protein 1): part of, IDA PMID:29983314; IEA; IBA
- Grip84 (Gamma-tubulin ring protein 84): part of, NAS PMID:18003974; IDA PMID:31933481
- gammaTub23C (gamma-Tubulin at 23C): part of, IDA PMID:18003974; NAS PMID:18003974; IBA; IEA
- Grip163 (Grip163): part of, IPI with gammaTub23C PMID:11134079; NAS PMID:18003974; IDA PMID:31933481; ISS PMID:11134079
- Grip71 (Grip71): part of, IDA PMID:12631720; NAS PMID:18003974
- CG46427 (uncharacterized protein): part of, IEA
- gammaTub37C (gamma-Tubulin at 37C): part of, NAS PMID:18003974; IDA PMID:31933481; IBA; IEA
